Set: disulfide oxidoreductase activity
Species: Homo sapiens
Database: Harmonizome dataset GO Molecular Function Annotations 2025
Description: Catalysis of the reaction: substrate with reduced sulfide groups = substrate with oxidized disulfide bonds. (Gene Ontology, GO_0015036)
Link: http://amigo.geneontology.org/amigo/term/GO:0015036
Set type: molecular function
Association: gene-molecular function associations from curated gene annotations
Measurement: association by literature curation

Genes (11):
- DNAJC10 (DnaJ heat shock protein family (Hsp40) member C10)
- ERO1B (endoplasmic reticulum oxidoreductase 1 beta)
- GLRX (glutaredoxin)
- GLRX2 (glutaredoxin 2)
- P4HB (prolyl 4-hydroxylase subunit beta)
- PDIA2 (protein disulfide isomerase family A member 2)
- PDIA3 (protein disulfide isomerase family A member 3)
- TMX1 (thioredoxin related transmembrane protein 1)
- TMX2 (thioredoxin related transmembrane protein 2)
- TMX4 (thioredoxin related transmembrane protein 4)
- TXNL1 (thioredoxin like 1)
